Organism: Homo sapiens
Source: Enrichr library Rummagene transcription factors
Set type: gene sets mined from supplementary tables of open-access papers
Resource: https://rummagene.com/

Genes (742):
NFKB1, KBTBD7, ZNF410, RNF115, ZNF595, IKZF2, RNF144A, MBD4, ID3, ELF2, ZNF136, ZFP1, CREM, TEF, ZNF561, FOXJ1, INSM2, L3MBTL1, PAWR, TFAM, CHD1, GABPA, ZNF558, MSX1, SIX5,
ZEB1, KLF6, DMRT2, JUN, MGA, DR1, MLLT1, JUNB, MNX1, ZNF124, CSRP1, CDR2L, TFB2M, MFSD12, TRIP11, IRF5, ATOH8, RBBP5, HCFC2, IRF7, DPF1, INTS4, PROP1, NFE2L1, TOX,
GTF3C2, ZXDC, PIAS4, GRHL1, TP53BP2, ZNF582, FOS, RASSF7, NANOG, NR4A2, PACS2, BRD2, ZNF696, ZNF574, KLF16, PATZ1, ADPGK, E2F2, TAF5, NANOGP8, PIAS2, PDLIM5, TAF15, ZNF90, RUNX1,
ZNF398, NR3C1, NR1D2, SOX10, HES1, ZNF266, HIF1A, ZNF324B, MEF2D, ZNF526, TRIP10, CROCC, TRIP6, ARIH2, TAF10, HMX3, ELK4, TRIM33, BMAL1, CBX5, SCAND1, ZNF180, STAT1, ZBTB20, PRDM16,
ATF1, BAZ1A, XBP1, ZNF419, TCF12, TRIM9, TRIM14, ACVR2A, NFATC1, ETS2, ZNF117, JUND, ZMYM4, ZNF606, E4F1, TCERG1, UBTF, SF1, TFB1M, MTF2, ZNF277, NFYA, JADE2, MAFG, ZFX,
SPEN, UHRF1, TADA2A, TP53, SETD4, SETBP1, DPF2, ZNF184, HEXIM1, SMARCA2, PRDM10, PIAS1, KLHL25, REV3L, ZNF490, MIXL1, CBX6, HOXA1, PSIP1, ZFP64, CBFA2T2, EZH2, ZSCAN2, PRDM2, KLF11,
CCT4, ASH2L, YY1, TRIM28, ZNF688, TRIM27, IVNS1ABP, ZNF764, CREB3, BCLAF1, KAT7, EED, ZNF276, HPCAL1, CEBPB, SMAD5, SOX4, POU3F1, ZNF420, MORF4L1, CLOCK, RORB, CDR2, DLX4, LAS1L,
NR1H3, SPACDR, RORA, E2F3, ERMP1, JMJD1C, GTF3A, KAT6B, BRPF1, ISL2, SMAD4, HSF2BP, SNAPC4, NFE2L3, MNT, SP3, GTF2A1, MYCLP1, CTCF, SP2, MNAT1, SP4, ARID1A, NEUROG2, BTBD1,
MAP3K8, UBP1, ZMYND11, KLHL42, ZNF329, ZNF605, SNAI1, IKZF3, ESRRA, MANSC1, HOXB5, IKZF1, FOSL1, ZNF791, CDK5, PAX6, CIZ1, PRDM15, TBPL1, RELA, POU4F1, HIC1, ZNF672, ZBTB17, RFX2,
CTNNB1, CEBPG, BMAL2, PTTG1IP, HOXC4, VDR, ATF4, ZNF524, CNPY3, SMARCA5, BRD3, HOXB7, ZNF341, NUFIP2, ZBTB1, ZNF268, GTF2F2, OTUD7B, ZNF768, ZNF436, NR4A3, NFIC, CIAO1, KLF10, L3MBTL3,
TFEB, SCMH1, IGHMBP2, MEIS2, TRIOBP, DEAF1, ATG4B, ARID1B, SNAPC3, ZNF160, CITED2, SUPT4H1, SOX13, JADE3, MYBL1, ZNF708, ZNF99, MED26, TBP, MBD1, BPTF, ULK2, CAND1, NCOA4, ZNF322,
SAP30, JMJD4, NR2F1, MTA1, UBR4, ZNF107, PMF1-BGLAP, ATF7IP, LRRC14, HMGB3, SMARCE1, PLAG1, POU6F1, ZNF212, CRIP1, KDM4B, TICRR, AATF, TRIM24, HNF1B, DLX1, GTF2I, ZFAND5, NMI, TRIP4,
ZNF174, ZNF446, RTRAF, CBX8, METTL3, SCML4, ETV3, IRF1, EGR1, IRF4, ZNF347, ZNF287, HES6, IRF2, MYBBP1A, SHOX2, MLLT10, ZNF623, BHLHE40, ZNF3, MESP2, ZFHX3, ZNF18, TP53I13, YBX2,
HOXA11, ZBTB25, NFYC, ZNF841, BLOC1S1, HMGA1, TBC1D10B, TONSL, PER2, PER1, FOXN3, ZFAND6, CNOT8, ZNF76, REPIN1, NFKBIA, SUPT3H, CBX3, HIRA, RRN3, MYB, RBAK, ZNRF1, MED15, ZHX2,
KMT5B, GRHL3, INSM1, ZNF655, OPTN, BHLHE22, ZNF24, BACH1, ZNF691, YBX3, MXD1, SAP30BP, MZF1, CREG1, CNOT3, SERTAD2, ARFGAP2, CBX7, ZNF773, SPIB, FHL2, KLF7, ETV5, ZNF852, ZNF836,
ZNF8, EP300, SRF, ZBTB4, KLF5, CEBPA, ZNF219, ZNF770, ZNF786, POU2AF1, HDAC1, TAF6, SOX12, GTF2E1, DRAP1, KLHL12, FIZ1, HSF1, ZNF800, ZDHHC17, TMEM175, ZNF335, GFI1, NR2F2, NFX1,
ELK1, KMT2C, MED7, THRAP3, TAF4B, CEBPD, IFT172, EP400, NR2C1, HOXC5, KLF2, MBD2, PLAGL1, ZNF318, ZXDB, NFAT5, SLC33A2, ASCL2, TSC22D1, BARHL1, STAT5A, MYCBP, ASCL1, ZFP36, HMG20A,
HDAC2, TSC22D2, ELK3, TTLL4, MLLT3, KDM4C, FOXK2, ZNF670, AHR, GTF3C5, FOSB, MAX, KLHL21, TAF3, RNF114, USF2, TCF15, ZNF665, BRF1, OTP, MIER3, ADNP, PIAS3, ZNF728, POU2F1,
LDB1, AKAP9, ZNF267, PRDM4, SMARCA4, RNF13, RUFY3, ZNF324, E2F5, NSD2, HIVEP2, ZNF726, GTF2F1, ZNF354A, HEY2, TAF12, ZNF703, SATB2, TRMT1, ZNF687, KDM4D, LITAF, HMX2, KLF9, ZFAT,
DLX2, NFKB2, NR2F6, ATXN2, TRIM39, ZNF562, SIM1, RNF8, MORF4L2, HAND2, CSRP2, SMARCC2, AFF4, ARID3B, MESP1, RCOR3, TRIP13, CUX1, ZNF382, JARID2, KMT2A, SIAH1, ZNF653, TCF3, SETD1A,
ZNF692, ZNF248, LARP1, LHX2, ZNF418, MAZ, FOXM1, ZNF639, TFDP1, MED14, MYBL2, E2F1, TFDP3, REL, ZNF689, FOXN4, MAFF, RFX1, HHEX, BORCS8-MEF2B, ZNF668, ZBTB44, MICALL1, LSR, ETV2,
ZNF32, MXD3, ZNF263, CHD1L, ZNF646, ZNF880, PAX3, FOXO3, ZNF593, ZNF484, TAF1A, TP73, LZTR1, KDM4F, ZNF746, ZBTB49, TTLL5, KDM3B, ZFP36L2, NANOGP1, IRF3, BTAF1, LMO4, PCGF2, TAF1B,
PHF21A, TSHZ1, RNF10, ZNF732, PREB, ZNF426, SLC25A40, ZNF575, ARID5B, PMF1, RNF4, RFXANK, PAX5, SAFB, ATF5, ZNF91, CIC, HMGB2, ZNF282, FOXH1, ZNF557, ZNF23, MYCL, CFAP20, BRD7,
HMGN2, JADE1, GTF2H3, MIS18BP1, SOX9, ZFAND3, TAF4, SUPT16H, RB1, STAT4, RFX3, PLAGL2, RUNX3, STAT5B, JDP2, SRXN1, NFE2L2, EME2, ZNF142, IER2, ZNF148, ZSCAN22, ZNF274, TIMELESS, TULP3,
GABPB1, NR2C2, ZNF706, TCF19, RNF135, PBX4, NFYB, POU2F3, ZNF729, SSRP1, SMAD2, ZNF473, TMEM259, ZFPL1, ARID3A, ZNF208, DBP, ZFP3, ZNF716, NEUROG3, MIER1, SMAD1, FOXF1, FOXD1, ZKSCAN7,
RNF141, PHTF1, ZXDA, BCL11A, RING1, TFAP4, FOXD2, SRCAP, ZNF22, SMARCC1, ATOH7, ZSCAN29, AFF1, YAF2, HMGB1, LHX4, ARNT2, ZNF236, TEAD3, VSX1, NCOR1, MTA2, SND1, PBX3, HLTF,
RERE, SMAD7, PRR7, CHD4, ZFP62, CBX1, FLI1, MXD4, NKX2-4, NFIL3, RRN3P2, KEAP1, NR6A1, ZFP91, ZNF7, ECD, PKNOX1, PURA, HOXC6, TRIM26, ZNF827, FOSL2, ZNF718, LTN1, ZNF784,
MEF2A, TAF5L, HSF4, ZBTB21, DMTF1, HOXC8, BANP, CREB3L4, EGR2, SP1, SNW1, FOXO1, BRD9, YEATS4, TBX6, CREBBP, ZNF146, EGR3, ENO1, ZNF384, SREBF2, NCOA2, RNF2, KDM4E, LEF1,
EPAS1, MXI1, AFF2, MEF2B, RNF24, RBBP9, CREB1, ZFHX4, HOXB2, ZNF202, NAB1, CNBP, HEY1, SMAD6, ZNF239, ZNF143, MYOD1, RLF, ZNF445, ZBTB2, ZNF664, USF1, ASPH, MYF6, RBL1,
ILF3, MLXIP, HNF4G, TRIM13, RBL2, DIDO1, BTBD6, HDAC4, HOXB9, SART3, FOXG1, KLF13, SAMD4B, FOXN2, SUV39H1, OSR2, IRF8

Gene list: PMC3089461-supp Gkq1313 nar-02376-m-2010-File010.xls-Table S6-TF Targets Of E2F4 From Our ChIP-seq E2F4
Study: PMC3089461
